GO term: ureteric bud formation
Species: Bos taurus
Database: Gene Ontology annotations
Description: The developmental process pertaining to the initial formation of the ureteric bud from the Wolffian duct. This process begins when the bud protrudes from the duct and ends when it is a recognizable bud.
Identifier: GO:0060676
Parent terms: is a mesonephric tubule formation; part of ureteric bud morphogenesis
Aspect: biological process
Evidence codes: IEA electronic annotation; ISS sequence or structural similarity

Genes annotated directly (3):
- GREM1 (gremlin 1, DAN family BMP antagonist): involved in, IEA
- NOG (noggin): involved in, IEA
- GATA3 (GATA binding protein 3): involved in, ISS
